Relations of Homo sapiens CIMAP1A in MSigDB transcription factor motif sets, through Pathway Commons

CIMAP1A has its expression controlled by SP3; TCF3.